GO term: glycine decarboxylation via glycine cleavage system
Species: Nakaseomyces glabratus CBS 138
Database: Gene Ontology annotations
Description: The chemical reactions and pathways resulting in the breakdown of glycine by oxidative cleavage to carbon dioxide, ammonia, and a methylene group, mediated by enzymes of the glycine cleavage complex.
Identifier: GO:0019464
Parent terms: is a glycine catabolic process
Aspect: biological process
Evidence codes: IEA electronic annotation

Genes annotated directly (1):
- CAGL0M12188g: acts upstream of or within, IEA
